Disease: type 1 diabetes mellitus 7
Species: Danio rerio
Database: Alliance of Genome Resources disease annotations
Description: A type 1 diabetes mellitus that has material basis in mutation of the locus at chromosome 2q31.
Identifier: DOID:0110746
Synonyms: IDDM7; insulin-dependent diabetes mellitus 7; T1D7
Parent terms: is a type 1 diabetes mellitus
Evidence codes: IEA electronic annotation

Associated genes (1):
- neurod1 (neuronal differentiation 1): implicated via orthology, IEA based on Neurod1 (Mmu)
